GO term: MHC class Ib protein binding
Species: Macaca mulatta
Database: Gene Ontology annotations
Description: Binding to a major histocompatibility complex class Ib molecules.
Identifier: GO:0023029
Parent terms: is a MHC protein binding
Child terms with annotated genes: MHC class Ib protein binding, via antigen binding groove (2)
Aspect: molecular function
Evidence codes: IEA electronic annotation

Genes annotated directly (2):
- MAMU-DOB (major histocompatibility complex, class II, DO beta): enables, IEA
- PSMB8 (proteasome 20S subunit beta 8): enables, IEA

Further genes annotated to more specific terms (2):
CYRIB, KLRD1
